GO term: unfolded protein holdase activity
Species: Macaca mulatta
Database: Gene Ontology annotations
Description: A protein carrier activity that binds to a protein in an unfolded state and escorts it to an acceptor molecule or to a specific location. The unfolded protein carrier prevents aggregation of the target protein while its being delivers to its final destination.
Identifier: GO:0140309
Synonyms: holdase; holdase-carrier chaperone; unfolded protein carrier activity
Parent terms: is a protein carrier activity
Aspect: molecular function
Evidence codes: IBA biological aspect of ancestor; IEA electronic annotation

Genes annotated directly (2):
- TIMM10 (translocase of inner mitochondrial membrane 10): enables, IBA; IEA
- TIMM10B (translocase of inner mitochondrial membrane 10B): enables, IBA

Genes annotated directly: enables, IEA (8):
- AIP (aryl hydrocarbon receptor interacting protein)
- DNAJB11 (DnaJ heat shock protein family (Hsp40) member B11)
- PFDN1 (prefoldin subunit 1)
- PFDN2 (prefoldin subunit 2)
- PFDN4 (prefoldin subunit 4)
- PFDN5 (prefoldin subunit 5)
- PFDN6 (prefoldin subunit 6)
- TTC1 (tetratricopeptide repeat domain 1)
